Curated Gene Ontology annotations of one organism
Evidence codes: EXP inferred from experiment; IDA direct assay

axonal growth cone (cellular component, GO:0044295)
- HCS2 (HCS2 neuropeptides): located in, IDA PMID:16763780

cytoplasm (cellular component, GO:0005737)
- HCS2: located in, IDA; located in, EXP PMID:16763780

endoplasmic reticulum (cellular component, GO:0005783)
- HCS2: located in, EXP PMID:16763780

neuron projection cytoplasm (cellular component, GO:0120111)
- HCS2: located in, IDA PMID:16763780

neuronal cell body (cellular component, GO:0043025)
- HCS2: located in, IDA PMID:16763780

perikaryon (cellular component, GO:0043204)
- HCS2: located in, IDA

secretory granule (cellular component, GO:0030141)
- HCS2: located in, IDA; located in, IDA PMID:16763780

Organism: Helix lucorum
